# MEF2B (myocyte enhancer factor 2B)

Organism: Homo sapiens
Source: DoRothEA
Confidence scale: A (highest, curated) to E (lowest, predicted from motifs or co-expression)

Confidence C, positive mode of regulation (36):
PIK3AP1, NUP210, ARHGEF7, KLF2, KLF6, ZNF395, CRMP1, NELL2, SLC2A5, ZNF608, NR4A1, SYNE1, TADA3, GNAS, NFX1, TCF3, MEF2A, GPATCH2L, DGKD, E2F5, EVI2B, RP1, MACF1, USP2, RIPOR2,
ST6GAL1, BLK, LTBP1, TOX2, TBL1XR1, KCNH8, TNKS, HDAC9, RASGRP3, HDAC5, RAPGEF5
